Transcription factor: NR1H4 (nuclear receptor subfamily 1 group H member 4)
Species: Homo sapiens
Database: ChEA3, Enrichr query co-occurrence library
Content: the 300 genes that most often appear with the factor in gene lists submitted for enrichment analysis

Co-occurring genes (298):
TINAGL1, CXCL10, DLEC1, ALDOB, HNF4A, PTP4A3, POLR2D, BHLHE40, EGR1, ADH7, FBF1, AURKB, VSIG2, TTR, HMGCS2, FOS, SOAT2, DDC, PCK1, SGK3, FMO4, APOB, ANPEP, HSD17B2, NR1I2,
DDR2, SLC2A2, SELENOP, DPP4, C3, CYP21A2, AGXT, ALDH1A1, CP, PAH, CPNE1, IGF1, CXXC1, PSMA7, CDKN1A, ATF3, FBP1, FABP1, APOE, CCN2, NCOA3, IQGAP2, GDF15, LGALS3, SLC27A2,
EPHX2, PPARG, GHR, PPARGC1A, SLC3A1, FGA, PCDHB16, VDR, PPARA, PRNP, CA2, CFI, TGM2, PDZK1, GC, CFH, MT-TP, ESR1, HOOK2, APOA1, EGFR, DUSP12, ABCB1, ENPP2, AADAC,
JUN, TSPAN8, SGK1, ABCC2, SLC4A4, PIPOX, ACSM3, FMO1, MYLK, ASS1, PDK4, FN1, CEBPA, MAOB, MLXIPL, G6PC1, GPD1, F5, PROX1, ID2, NDRG1, HGD, CPA4, HOOK1, DIDO1,
CDHR5, GPX3, PAEP, MAFB, PRKCSH, FGG, CCND1, SERPINE1, IGFBP2, THRB, MYC, KNG1, ABCC3, GJB1, IGFBP3, KRT8, SELENBP1, ANGPTL4, NR5A2, SORD, TNC, CXCL12, KRT18, ENPEP, CFB,
SERPINB8, NUPR1, CD44, VIL1, FZR1, LGALS13, LCN2, FGB, XDH, TXNIP, SERPINA6, LBP, ABCG2, A1CF, PAPSS2, G0S2, ABCA1, NNMT, SERPINF2, BHMT2, FANCA, CLU, PROC, AGTR1, DUSP6,
VNN1, TIMP3, ACOX2, EHHADH, PDPK1, CD36, MELTF, MGLL, SPINK1, NR1I3, AQP1, DCN, EPAS1, ATP1B1, ABAT, LRIG1, NR4A2, CSTB, CIDEB, SERPINE2, HPGD, GSTA3, PDZK1IP1, COL18A1, NR4A1,
TMT1B, SLC7A7, MGST1, NT5E, HABP2, DDIT4, SLC38A4, ACTA2, ADAMTS1, LPL, ASPA, GLDC, PIGR, ANK3, CCL2, PTGS2, GATM, KLF4, MAF, APOH, KHSRP, ITIH2, FGFR2, ACE2, CREB3L3,
CTDSP2, MRTFA, TNFSF10, ADH1A, CDKN2B, PLPP3, DNPEP, SLC40A1, SULT1C4, INMT, IGFBP1, MAT1A, EPHX1, ANXA1, RORC, COLEC11, CEBPB, ERRFI1, FGL1, FMO5, PLIN2, RGN, CLDN2, AMBP, PLPPR3,
FOXA2, PXDN, HPD, HMOX1, CXCR4, KYNU, HNF4G, COL1A1, DAB2, ELF3, CACNA1A, UGT2A3, LRG1, JUNB, CTSS, FADS1, PPP1R3C, MME, HAO2, NR2F2, HAL, RGS2, ID1, TBX3, CEBPD,
GBP2, CDO1, THBS1, CNTN1, BHMT, BCHE, MAP4K5, SPARC, MOCOS, GADD45G, HECA, FABP4, NR3C2, REEP6, HNF1B, IGFBP4, CYP27A1, DPYD, POSTN, TM4SF4, AKR1B1, HIF1A, CCN1, AZGP1, PON1,
CEACAM1, MMP2, EGR2, IRF1, CYP1B1, RGS16, FOXA3, CTSH, C1QTNF1, ACSL5, CUBN, MEP1A, IGFBP5, TCEA3, MSMO1, SLC1A1, EFNA2, AOX1, VCAM1, PMEL, FGF1, IFITM3, ETS1
